# HP_NON_MOTOR_SEIZURE

Organism: Homo sapiens
Source: MSigDB 2026.2.Hs, Human Phenotype Ontology

Non-motor seizure. A seizure with clinical manifestation but without motor signs (other than possible behavior arrest) as its initial clinical manifestation. The electrographic onset may be generalized, focal, or unknown. [PMID:2827606, PMID:28276060]

Members (223):
SCN3A NSD1 SLC32A1 NEUROD2 ALDH5A1 HCN1 CUX2 NADK2 PAFAH1B1 MAST3 DARS2 NGLY1 UGGT1 MECP2 SZT2 ARX NHLRC1 SLC35A3 PACS1 SCN1B KCNQ3 SLC38A3 CDK13 NEDD4L SLC6A1
DPM3 SETD1B PGAP2 MEGF8 FGF13 RNU4ATAC TRPM3 PHGDH TRIM8 GABRB3 GJA5 KIF4A DYRK1A AP2M1 COL3A1 WAC GABRD CHD2 JRK PPFIA3 PTPMT1 FDXR HNRNPK KLHL20 SYNGAP1
ADGRG1 CAMK2A SLC12A5 GPAA1 DNM1 CLCN4 NFKB2 PPP3CA CNKSR2 GLI3 NEXMIF RORB MTHFR SON ZFX APC2 CACNB4 KCNA1 FBXO28 SMARCA2 MICAL1 KCNJ10 KCNB1 NUBPL SCN2A
PIGQ DHDDS NPRL3 SPOUT1 GNAO1 NBEA GAL WDR26 SLC25A22 KCNQ2 EIF4A2 GPT2 SLC6A11 PNKP LRRC7 HNRNPU GJA8 WWOX CASK MSL2 PRMT7 TUBA1A TUBB3 CPLX1 FZR1
CEP85L TREX1 CNTN2 CRELD1 AFF3 PI4KA ALDH7A1 PIGA CACNA2D1 CACNA1A BAIAP2 CLPB ZBTB18 LAMA2 PLCB1 SLC2A1 SATB1 CAPRIN1 RHOBTB2 CPA6 CILK1 UBE3A CLCN2 CNTNAP2 ADGRV1
ADNP ADPRS MYT1L SMPD1 KCNT2 ARID2 PPP2CA FAM177A1 EFHC1 PAK3 OTUD7A GOSR2 LGI1 GRIN2A EEF1A2 HNRNPC AHDC1 ATP6V0C KCNMA1 SMO ZEB2 SATB2 AFG2B NUS1 GATAD2B
EPM2A NTRK2 GABRG2 SCN8A PRRT2 DOT1L BCKDK SRPX2 SCN9A GNB1 CACNA1H DPM1 KICS2 KCNC2 FAR1 NPRL2 TUBB2B TBC1D24 DOCK7 CACNA1E GRM7 STX1B DHFR RFX7 YWHAG
GRIN1 GLUD1 RELN ALDH4A1 PCDH19 PLPBP CSTB AFG2A MDGA2 DMXL2 ATP1A3 LAMB1 RNU5B-1 ALMS1 ASAH1 SPTAN1 EZH2 CASR PUM1 DEPDC5 PIGP KCNT1 GLUL PIGM KDM6B
GABRA3 GNAI1 ATAD3A GDI1 MAPK10 KCNH5 SIK1 GTF3C3 EHMT1 ATP1A2 CIC ECM1 PPP2R5C MTHFS GABRA1 SCN1A TRMT10A RAI1 KPTN PIGT CDKL5 IFT140 PGAP1

Exact source: HP:0033259
